Set: hdl
Species: Homo sapiens
Database: Harmonizome dataset GeneRIF Biological Term Annotations
Set type: biological term
Association: gene-biological term associations from literature-supported statements describing functions of genes
Measurement: association by literature curation

Genes (149):
AASTH42, ABCA1, ABCA7, ABCG1, ACE, ACSM1, ADAMTS1, ADH1C, ADIPOQ, ADRA1A, ADRB1, AGTR2, AIF1, AKT1, ALDH2, ANGPTL3, ANGPTL4, APCS, APOA1, APOA2, APOA4, APOA5, APOB, APOC1, APOC2,
APOC3, APOE, APOF, APOL1, APOM, APP, ATP5F1A, ATP5F1B, ATP5IF1, BCO1, BGLAP, BP33, C3, C4A, CASP3, CAV1, CD36, CETP, CLU, CMA1, CNR1, CPT1A, CRP, CYP1B1, CYP27A1,
CYP7A1, DCC, DDAH1, EDN1, EGFR, ESR1, F8, FADS1, FADS2, FGF2, GALNT2, GGT2P, GGT5, GHRL, GPR50, GRN, HDLC3, HDLCQ1, HDLCQ2, HLA-DRB1, HMOX1, HP, HPR, INS, INSIG2,
IRS1, LBP, LCAT, LCN2, LDLR, LEPQTL1, LIPC, LIPG, LPL, LRP1, MAPK1, MAPK3, MIR33A, MIR33B, MMP14, MMP2, MMP9, MPO, MTHFR, NAMPT, NAXE, NFKB1, NOS3, NPC1, NPC2,
NR1H3, NR1H4, NR1I2, NR4A2, NRAS, PARP2, PCSK9, PCYOX1, PDGFRB, PLA2G2A, PLA2G7, PLTP, PNPLA3, PON1, PPARD, PPARG, PPARGC1A, PTGDS, PTGS2, RBP4, RETN, ROCK1, S1PR1, S1PR3, SAA1,
SCARB1, SERPINB2, SERPINF1, SIRT1, SIRT4, SLC19A1, SLC46A1, SLC6A4, SOAT2, SREBF1, SREBF2, TCN2, TFAP2A, THBS4, TIMP3, TLR4, TNF, TNNT1, TRPM8, UCP2, UCP3, VDR, WWOX, ZNF202
